# autonomic nervous system neoplasm

Organism: Homo sapiens
Source: DISEASES (Jensen lab), knowledge channel; confidence from 1 to 5

A peripheral nervous system neoplasm that is located in the autonomic nervous system.

Genes annotated directly: confidence 5, MedlinePlus (7):
ALK BARD1 ERBB2 KIF1B LMO1 MYCN PHOX2B

Identifier: DOID:2621
Synonyms: tumor of autonomic nervous system
Parent terms: is a peripheral nervous system neoplasm
Child terms with annotated genes: neuroblastoma (7)
